Organism: Mus musculus
Source: SMPDB, Enrichment Map gene sets
Note: members projected from human orthologs

Genes (8):
Gnaq, Itpr1, Hrh1, Prkcb, Gnb1, Nfkb1, Plcb1, Gng2

Pathway: Latrepirdine H1-Antihistamine Action
Identifier: SMP0062623
